Organism: Mus musculus
Source: Gene Ontology annotations
Aspect: cellular component
Further genes annotated only to more specific terms: 3693
Evidence codes: IDA direct assay; ISS sequence or structural similarity

Genes annotated directly (3):
- Atp8a1 (ATPase phospholipid transporting 8A1): located in, IDA PMID:30674456
- Mreg (melanoregulin): located in, IDA PMID:22940130
- Tm7sf2 (transmembrane 7 superfamily member 2): located in, IDA PMID:18785926

Genes annotated directly: located in, ISS (11):
- Faah (fatty acid amide hydrolase)
- Itm2b
- Map1lc3a (microtubule-associated protein 1 light chain 3 alpha)
- Rnf152 (ring finger protein 152)
- Ryr1 (ryanodine receptor 1, skeletal muscle)
- Sec16a (SEC16 homolog A, endoplasmic reticulum export factor)
- Slc22a17 (solute carrier family 22 (organic cation transporter), member 17)
- Slc39a8 (solute carrier family 39 (metal ion transporter), member 8)
- Slc66a1 (solute carrier family 66 member 1)
- Trabd2b (TraB domain containing 2B)
- Vopp1 (vesicular, overexpressed in cancer, prosurvival protein 1)

GO term: organelle membrane
A membrane that is one of the two lipid bilayers of an organelle envelope or the outermost membrane of single membrane bound organelle.
Identifier: GO:0031090
Parent terms: is a membrane; part of membrane-bounded organelle
Child terms with annotated genes: endoplasmic reticulum membrane (1264); vesicle membrane (1068); organelle inner membrane (622); symbiont-containing vacuole membrane (9); extrinsic component of organelle membrane (45); nuclear membrane (348); mitochondrial membrane (846); Golgi cisterna membrane (76); trans-Golgi network membrane (65); photoreceptor disc membrane (14); bounding membrane of organelle (2005); perinuclear endoplasmic reticulum membrane (3)
